GO0042169 sh2 domain binding
Rattus norvegicus, miEAA, miRWalk GO mature

microRNAs (1):
- rno-miR-144-3p
